Organism: Sus scrofa
Source: Gene Ontology annotations
Aspect: cellular component
Evidence codes: IEA electronic annotation

Genes annotated directly (1):
- SDC3 (syndecan 3): located in, IEA

GO term: microspike
A dynamic, actin-rich projection extending from the surface of a migrating animal cell.
Identifier: GO:0044393
Parent terms: is a plasma membrane bounded cell projection
